nucleosome binding
Macaca mulatta, Gene Ontology annotations

Binding to a nucleosome, a complex comprised of DNA wound around a multisubunit core and associated proteins, which forms the primary packing unit of DNA into higher order structures.

Identifier: GO:0031491
Parent terms: is a chromatin binding; is a protein-containing complex binding
Child terms with annotated genes: nucleosomal DNA binding (22)
Aspect: molecular function
Evidence codes: IBA biological aspect of ancestor; IEA electronic annotation

Genes annotated directly: enables, IEA (20):
LOC709083, CFDP1, SMARCA1, SIRT6, EZH2, RAD51, MPO, NAP1L4, NOC2L, CGAS, H1-0, SAP30L, PARP2, RCC1, EZH1, CHD1L, MLLT6, DNTTIP1, SMARCA5, PARP1

Genes annotated directly: contributes to, IBA (5):
ARID1A ARID1B CABIN1 EED HIRA

Genes annotated directly: enables, IBA; IEA (5):
HP1BP3, GLYR1, RNF169, RNF168, PWWP3A

Genes annotated directly: enables, IBA (5):
SUPT16H, SSRP1, SUPT6H, ACTR6, ZNHIT1

Further genes annotated to more specific terms (20):
H1-10, HMGN3, H1-5, H1-3, HMGN1, HMGN5, H1-2, H1-6, A0A5F8AGQ0, HMGA2, A0A5F8AIS5, MACROH2A1, H1-8, VRK1, HMGN2, H2AZ1, H1-4, HMGN4, H1-7, H1-1
